LRRC4C
Homo sapiens, Enrichr library BioPlex 2017

Set type: proteins that physically interact with the named protein or belong to its complex
Resource: http://bioplex.hms.harvard.edu/

Genes (23):
- BRI3BP (BRI3 binding protein)
- BTBD1 (BTB domain containing 1)
- CNPY3 (canopy FGF signaling regulator 3)
- DNAJB9 (DnaJ heat shock protein family (Hsp40) member B9)
- DOLK (dolichol kinase)
- DVL2 (dishevelled segment polarity protein 2)
- FRAS1 (Fraser extracellular matrix complex subunit 1)
- FSTL1 (follistatin like 1)
- LOC100507680
- LRP5 (LDL receptor related protein 5)
- LRRC4 (leucine rich repeat containing 4)
- LRRC4B (leucine rich repeat containing 4B)
- MTMR1 (myotubularin related protein 1)
- NCOA5 (nuclear receptor coactivator 5)
- NOB1 (NIN1 (RPN12) binding protein 1 homolog)
- NOP9 (NOP9 nucleolar protein)
- PKP2 (plakophilin 2)
- SBF1 (SET binding factor 1)
- SLC39A11 (solute carrier family 39 member 11)
- SULF1 (sulfatase 1)
- SULF2 (sulfatase 2)
- UBE2S (ubiquitin conjugating enzyme E2 S)
- VLDLR (very low density lipoprotein receptor)
